Organism: Homo sapiens
Source: Harmonizome dataset GO Biological Process Annotations 2025
Set type: biological process
Association: gene-biological process associations from curated gene annotations
Measurement: association by literature curation

Genes (10):
PSMD10 PSMD11 ADRM1 PSMB5 PSMD9 OTUD6B PSMD5 PSMG2 PSMG1 POMP

Set: proteasome assembly
The aggregation, arrangement and bonding together of a mature, active proteasome complex. (Gene Ontology, GO_0043248)
Link: http://amigo.geneontology.org/amigo/term/GO:0043248
